GO term: RING-like zinc finger domain binding
Species: Mus musculus
Database: Gene Ontology annotations
Description: Binding to a RING-like zinc finger domain domain of a protein. The RING-like domain is a zinc finger domain that is related to the C3HC4 RING finger domain.
Identifier: GO:0071535
Parent terms: is a protein domain specific binding
Aspect: molecular function
Evidence codes: IEA electronic annotation; ISO sequence orthology

Genes annotated directly (3):
- Bmi1 (Bmi1 proto-oncogene, polycomb ring finger): enables, IEA; ISO
- Rnf2 (ring finger protein 2): enables, IEA; ISO
- Ube2i (ubiquitin-conjugating enzyme E2I): enables, IEA; ISO
